# Collecting Duct Intercalated Cell, kidney

Organism: Homo sapiens
Source: Human Reference Atlas ASCT+B tables
Organ: kidney
References: PMID:31249312, PMCID:PMC6597610; https://doi.org/10.1038/s41467-019-10861-2; PMID:31689386; https://doi.org/10.1016/j.devcel.2019.10.005; https://doi.org/10.1172/jci.insight.133267

Gene markers (2):
- ATP6V0D2 (ATPase H+ transporting V0 subunit d2)
- CA2 (carbonic anhydrase 2)

Located in: Collecting Duct
